HP_SUBCAPSULAR_CATARACT
Homo sapiens, MSigDB 2026.2.Hs, Human Phenotype Ontology

Subcapsular cataract. A cataract that affects the region of the lens directly beneath the capsule of the lens. [https://orcid.org/0000-0002-0736-9199]

Exact source: HP:0000523

Members (139):
- RP1L1 (RP1 like 1)
- ABHD5 (abhydrolase domain containing 5, lysophosphatidic acid acyltransferase)
- KLHL7 (kelch like family member 7)
- UBAP1L (ubiquitin associated protein 1 like)
- PROM1 (prominin 1)
- FAM161A (FAM161 centrosomal protein A)
- DHDDS (dehydrodolichyl diphosphate synthase subunit)
- EYS (EGF-like photoreceptor maintenance factor)
- IMPDH1 (inosine monophosphate dehydrogenase 1)
- AHR (aryl hydrocarbon receptor)
- NR6A1 (nuclear receptor subfamily 6 group A member 1)
- ABHD12 (abhydrolase domain containing 12, lysophospholipase)
- LRAT (lecithin retinol acyltransferase)
- MAK (male germ cell associated kinase)
- PRPF3 (pre-mRNA processing factor 3)
- FSCN2 (fascin actin-bundling protein 2, retinal)
- COQ8B (coenzyme Q8B)
- OAT (ornithine aminotransferase)
- POMGNT1 (protein O-linked mannose N-acetylglucosaminyltransferase 1 (beta 1,2-))
- ATP7B (ATPase copper transporting beta)
- TUB (TUB bipartite transcription factor)
- SPRTN (SprT-like N-terminal domain)
- CABP4 (calcium binding protein 4)
- ABCA4 (ATP binding cassette subfamily A member 4)
- IFT88 (intraflagellar transport 88)
- FSD1L (fibronectin type III and SPRY domain containing 1 like)
- HYAL2 (hyaluronidase 2)
- CHM (CHM Rab escort protein)
- ALMS1 (ALMS1 centrosome and basal body associated protein)
- IMPG1 (interphotoreceptor matrix proteoglycan 1)
- NEK2 (NIMA related kinase 2)
- HLA-DRB1 (major histocompatibility complex, class II, DR beta 1)
- KIZ (kizuna centrosomal protein)
- HKDC1 (hexokinase domain containing 1)
- IMPG2 (interphotoreceptor matrix proteoglycan 2)
- PRPF6 (pre-mRNA processing factor 6)
- DHX38 (DEAH-box helicase 38)
- CNGB1 (cyclic nucleotide gated channel subunit beta 1)
- GJA8 (gap junction protein alpha 8)
- TONSL (tonsoku like, DNA repair protein)
- RHO (rhodopsin)
- CNBP (CCHC-type zinc finger nucleic acid binding protein)
- POLR3GL (RNA polymerase III subunit GL)
- TTC8 (tetratricopeptide repeat domain 8)
- XYLT2 (xylosyltransferase 2)
- UNC45B (unc-45 myosin chaperone B)
- ARHGEF18 (Rho/Rac guanine nucleotide exchange factor 18)
- LCA5 (lebercilin LCA5)
- COL4A3 (collagen type IV alpha 3 chain)
- SCAPER (S-phase cyclin A associated protein in the ER)
- CYP1B1 (cytochrome P450 family 1 subfamily B member 1)
- ZNF408 (zinc finger protein 408)
- RNU6-2 (RNA, U6 small nuclear 2)
- RBP3 (retinol binding protein 3)
- RPGR (retinitis pigmentosa GTPase regulator)
- TULP1 (TUB like protein 1)
- PDE6A (phosphodiesterase 6A)
- BBS5 (Bardet-Biedl syndrome 5)
- CDHR1 (cadherin related family member 1)
- KIAA1549 (KIAA1549)
- RDH12 (retinol dehydrogenase 12)
- PRPF8 (pre-mRNA processing factor 8)
- RNU4-2 (RNA, U4 small nuclear 2)
- OTX2 (orthodenticle homeobox 2)
- CFAP418 (cilia and flagella associated protein 418)
- SAG (S-antigen visual arrestin)
- SAXO6 (stabilizer of axonemal microtubules 6)
- RP9 (RP9 pre-mRNA splicing factor)
- HGSNAT (heparan-alpha-glucosaminide N-acetyltransferase)
- GUCA1B (guanylate cyclase activator 1B)
- CFAP20 (cilia and flagella associated protein 20)
- RP1 (RP1 axonemal microtubule associated)
- ARL3 (ARF like GTPase 3)
- AHI1 (Abelson helper integration site 1)
- TMEM216 (transmembrane protein 216)
- RP2 (RP2 activator of ARL3 GTPase)
- FZD4 (frizzled class receptor 4)
- RPE65 (retinoid isomerohydrolase RPE65)
- IDH3B (isocitrate dehydrogenase (NAD(+)) 3 non-catalytic subunit beta)
- AGBL5 (AGBL carboxypeptidase 5)
- RLBP1 (retinaldehyde binding protein 1)
- RGR (retinal G protein coupled receptor)
- CRB1 (crumbs cell polarity complex component 1)
- PRPH2 (peripherin 2)
- IDH3A (isocitrate dehydrogenase (NAD(+)) 3 catalytic subunit alpha)
- SNRNP200 (small nuclear ribonucleoprotein U5 subunit 200)
- COL4A4 (collagen type IV alpha 4 chain)
- WT1 (WT1 transcription factor)
- NRL (neural retina leucine zipper)
- RPGRIP1 (RPGR interacting protein 1)
- SLC7A14 (solute carrier family 7 member 14)
- CHMP4B (charged multivesicular body protein 4B)
- CFAP410 (cilia and flagella associated protein 410)
- SPATA7 (spermatogenesis associated 7)
- ARL6 (ARF like GTPase 6)
- ROM1 (retinal outer segment membrane protein 1)
- RNU6-1 (RNA, U6 small nuclear 1)
- USH2A (usherin)
- NR2E3 (nuclear receptor subfamily 2 group E member 3)
- CLRN1 (clarin 1)
- FOXE3 (forkhead box E3)
- BEST1 (bestrophin 1)
- IFT172 (intraflagellar transport 172)
- PRCD (photoreceptor disc component)
- PCARE (photoreceptor cilium actin regulator)
- OFD1 (OFD1 centriole and centriolar satellite protein)
- NF2 (NF2, moesin-ezrin-radixin like (MERLIN) tumor suppressor)
- RNU6-8 (RNA, U6 small nuclear 8)
- FAS (Fas cell surface death receptor)
- TOPORS (TOP1 binding arginine/serine rich protein, E3 ubiquitin ligase)
- CERKL (CERK like autophagy regulator)
- CRX (cone-rod homeobox)
- FOXC1 (forkhead box C1)
- FTL (ferritin light chain)
- SEMA4A (semaphorin 4A)
- LRP5 (LDL receptor related protein 5)
- CA4 (carbonic anhydrase 4)
- MERTK (MER proto-oncogene, tyrosine kinase)
- PTPN22 (protein tyrosine phosphatase non-receptor type 22)
- REEP6 (receptor accessory protein 6)
- BBS2 (Bardet-Biedl syndrome 2)
- CC2D2A (coiled-coil and C2 domain containing 2A)
- ARL2BP (ARF like GTPase 2 binding protein)
- ZNF513 (zinc finger protein 513)
- IFT140 (intraflagellar transport 140)
- PITX2 (paired like homeodomain 2)
- PRPF31 (pre-mRNA processing factor 31)
- RNU6-9 (RNA, U6 small nuclear 9)
- BBS1 (Bardet-Biedl syndrome 1)
- CLN3 (CLN3 lysosomal/endosomal transmembrane protein, battenin)
- CNGA1 (cyclic nucleotide gated channel subunit alpha 1)
- PDE6G (phosphodiesterase 6G)
- PAX6 (paired box 6)
- PDE6B (phosphodiesterase 6B)
- IFT43 (intraflagellar transport 43)
- KCNJ13 (potassium inwardly rectifying channel subfamily J member 13)
- OPA3 (outer mitochondrial membrane lipid metabolism regulator OPA3)
- ADAMTS18 (ADAM metallopeptidase with thrombospondin type 1 motif 18)
- PRPF4 (pre-mRNA splicing tri-snRNP complex factor PRPF4)
